Organism: Homo sapiens
Source: HGNC gene groups

Members (58):
ZSCAN1, ZFP69, ZNF274, PEG3, MZF1, ZNF446, ZSCAN16, ZNF263, ZSCAN29, ZSCAN5DP, ZSCAN22, ZSCAN32, ZSCAN5A, ZNF396, ZNF165, ZNF287, ZKSCAN3, ZNF197, ZSCAN5C, ZSCAN31, ZNF500, ZNF483, ZSCAN9, ZNF174, ZKSCAN8,
ZNF449, ZFP69B, ZNF213, ZKSCAN5, ZKSCAN7, SCAND3, ZNF444, ZSCAN18, ZKSCAN2, ZKSCAN4, ZNF445, ZNF394, ZSCAN26, ZNF232, ZNF18, ZNF397, ZSCAN4, ZSCAN23, ZNF202, ZSCAN20, ZSCAN5B, ZSCAN2, ZNF496, ZSCAN10, ZSCAN25,
SCAND1, ZSCAN21, ZNF24, ZKSCAN1, ZNF215, ZNF75D, ZSCAN30, ZSCAN12

Gene group: SCAN domain containing
SCAN is a protein domain frequently found at the N termini of proteins encoded by mammalian tandem zinc finger (ZF) genes, whose structure is known to be similar to that of retroviral gag capsid domains and whose multimerization has been proposed as a model for retroviral assembly. The SCAN domain is derived from the C-terminal portion of the gag capsid (CA) protein from the Gmr1-like family of Gypsy/Ty3-like retrotransposons. References: PMID:21865395.
Identifier: HGNC group 42
Parent terms: subgroup of Gag like LTR retrotransposon derived genes
